# SEC14L2 (SEC14 like lipid binding 2)

Organism: Homo sapiens
Source: RegNetwork

Targets (2):
PIK3CG, PSMB9
